Organism: Danio rerio
Source: Alliance of Genome Resources disease annotations
Evidence codes: IEA electronic annotation

Associated genes (1):
- slc32a1 (solute carrier family 32 member 1): implicated via orthology, IEA based on SLC32A1 (Hsa)

Disease: developmental and epileptic encephalopathy 114
A developmental and epileptic encephalopathy that is characterized by moderately to severely impaired intellectual development, onset of epilepsy within the first 18 months of life, and a choreiform, dystonic, or dyskinetic movement disorder and that has material basis in heterozygous mutation in the SLC32A1 gene on chromosome 20q11.
Identifier: DOID:0051086
Synonyms: DEE114
Parent terms: is a autosomal dominant disease; is a developmental and epileptic encephalopathy
